Decreased small intestinal mucosa lactase level
Homo sapiens, Human Phenotype Ontology gene annotations

Lactase is produced in the small intestine in humans, Lactase is a member of the beta-galactosidase family of enzymes, and hydrolyzes D-lactose to form D-galactose and D-glucose, which can be absorbed by the small intestine. There are many ways of assessing lactase activity. In one test, an endoscopic biopsy from the postbulbar duodenum is incubated with lactose on a test plate, and a color reaction develops within 20 min as a result of hydrolyzed lactose (a positive result) in patients with normolactasia, whereas no reaction (a negative result) develops in patients with severe hypolactasia. Other, less direct, tests include the hydrogen breath test, and blood tests following lactose challenges.

Identifier: HP:0025130
Synonyms: Lactase deficiency
Parent terms: is a Abnormal circulating enzyme concentration or activity; is a Abnormal small intestinal mucosa morphology

Genes with this phenotype in their diseases (2):
- LCT (lactase): congenital lactase deficiency (OMIM:223000)
- MCM6 (minichromosome maintenance complex component 6): Lactose Intolerance, Adult Type (OMIM:223100)

Genes in whose patients this phenotype was looked for and not seen (1):
- NEUROG3 (neurogenin 3): congenital malabsorptive diarrhea 4 (OMIM:610370, 0/3)
